Organism: Mus musculus
Source: Gene Ontology annotations
Aspect: molecular function
Evidence codes: IBA biological aspect of ancestor; IDA direct assay; IEA electronic annotation; ISO sequence orthology; ISS sequence or structural similarity; TAS traceable author statement

Genes annotated directly (16):
- Camk1: enables, IEA; ISS; IBA; ISO
- Camk1d: enables, IEA; ISO; IBA
- Camk1g: enables, IDA PMID:12637513; IEA; IBA; ISO
- Camk2a: enables, IDA PMID:15994560; IEA; IBA; ISO
- Camk2b: enables, IDA PMID:9882483; IEA; ISS; IBA; 1 more
- Camk2d: enables, IDA (part of response to type II interferon; causally upstream of cell surface receptor signaling pathway via JAK-STAT; has input UniProtKB:P42225) PMID:11972023; IEA; IBA; ISO; 1 more
- Camk2g: enables, IDA (part of response to type II interferon; causally upstream of cell surface receptor signaling pathway via JAK-STAT; has input UniProtKB:P42225) PMID:11972023; IEA; IBA; ISO
- Camk4: enables, TAS PMID:10964952; IEA; IBA; ISO
- Camkk1: enables, IEA; IBA; ISO; ISS PMID:10560916
- Camkk2: enables, IEA; ISO
- Dapk1 (death associated protein kinase 1): enables, IEA; ISO
- Itpka (inositol 1,4,5-trisphosphate 3-kinase A): enables, ISO; IEA
- Mylk3 (myosin light chain kinase 3): enables, IDA PMID:17885681; ISO
- Mylk4 (myosin light chain kinase family, member 4): enables, IEA
- Pnck (pregnancy upregulated non-ubiquitously expressed CaM kinase): enables, IEA; IBA; ISO
- Ptk2b (PTK2 protein tyrosine kinase 2 beta): enables, ISS; ISO

Genes annotated directly: enables, IBA (6):
Camkv, Mapkapk2, Mapkapk3, Mapkapk5, Mknk1, Mknk2

Shown not to apply (1):
- Mylk3 : enables, IDA PMID:18202317

Further genes annotated to more specific terms (3):
- Phkg2 (phosphorylase kinase, gamma 2 (testis))
- Eef2k (eukaryotic elongation factor-2 kinase)
- Phkg1 (phosphorylase kinase gamma 1)

GO term: calcium/calmodulin-dependent protein kinase activity
Calmodulin-dependent catalysis of the reactions: ATP + a protein serine = ADP + protein serine phosphate; and ATP + a protein threonine = ADP + protein threonine phosphate. This activity require the presence of calcium-bound calmodulin.
Identifier: GO:0004683
Synonyms: Ca2+/CaM-dependent kinase activity; calcium- and calmodulin-dependent protein kinase activity; calmodulin regulated protein kinase activity; calmodulin-dependent protein kinase activity
Parent terms: is a protein serine/threonine kinase activity
Child terms with annotated genes: elongation factor-2 kinase activity (1); phosphorylase kinase activity (2)
